ACVR1B (activin A receptor type 1B)
Homo sapiens, KEA3, HIPPIE library

Content: binding partners from HIPPIE

Interacting proteins (47):
TSC22D1, TGFBR2, IGSF1, ELAVL1, SMAD7, BAG6, INHBC, SPINT2, OS9, XIAP, OTUB1, PRKACB, TSPAN3, TSNAX, INHBB, VPS16, ACVR2A, HAVCR1, BAMBI, TGFBRAP1, PEG10, HEPACAM2, HSP90AB1, SMAD3, ACVR2B,
SNX1, NODAL, MRAP2, CDC50B, FKBP1A, ACVR1, SMAD2, TSPAN17, RNF123, RXRA, BMPR2, NTRK1, INHBA, HSP90AA1, SNX2, CDC50A, ZNF644, ACVR1B, CRIPTO, SMAD6, NEDD4L, SMAD4
